GO term: negative regulation of epithelial cell differentiation involved in kidney development
Species: Canis lupus familiaris
Database: Gene Ontology annotations
Description: Any process that stops, prevents or reduces the frequency, rate or extent of epithelial cell differentiation involved in kidney development.
Identifier: GO:2000697
Parent terms: is a negative regulation of epithelial cell differentiation; is a regulation of epithelial cell differentiation involved in kidney development
Regulates: negatively regulates epithelial cell differentiation involved in kidney development
Child terms with annotated genes: negative regulation of nephron tubule epithelial cell differentiation (1)
Aspect: biological process
Evidence codes: IEA electronic annotation

Genes annotated directly (1):
- MMP9 (matrix metallopeptidase 9): involved in, IEA

Further genes annotated to more specific terms (1):
OSR1
